Organism: Homo sapiens
Source: Enrichr library Enrichr Users Contributed Lists 2020
Set type: gene lists contributed by users
Resource: https://maayanlab.cloud/Enrichr

Genes (30):
- GRPEL2 (GrpE like 2, mitochondrial)
- TMPRSS11A (transmembrane serine protease 11A)
- HEPHL1 (hephaestin like 1)
- LYPD3 (LY6/PLAUR domain containing 3)
- GDF15 (growth differentiation factor 15)
- CRCT1 (cysteine rich C-terminal 1)
- S100A7P3 (S100 calcium binding protein A7 pseudogene 3)
- KLK6 (kallikrein related peptidase 6)
- CD24 (CD24 molecule)
- CLCA4 (chloride channel accessory 4)
- SERPINB4 (serpin family B member 4)
- KLK13 (kallikrein related peptidase 13)
- DMKN (dermokine)
- TMPRSS11E (transmembrane serine protease 11E)
- PKP1 (plakophilin 1)
- PPP1R3C (protein phosphatase 1 regulatory subunit 3C)
- CPA4 (carboxypeptidase A4)
- CD177 (CD177 molecule)
- S100A7A (S100 calcium binding protein A7A)
- ATG9B (autophagy related 9B)
- S100A7 (S100 calcium binding protein A7)
- AQP3 (aquaporin 3 (Gill blood group))
- SERPINB3 (serpin family B member 3)
- ERO1A (endoplasmic reticulum oxidoreductase 1 alpha)
- SACK1A (scaffolding CK1 anchoring protein A)
- ANKRD37 (ankyrin repeat domain 37)
- KLK12 (kallikrein related peptidase 12)
- SBSN (suprabasin)
- S100A14 (S100 calcium binding protein A14)
- ATP6V1C2 (ATPase H+ transporting V1 subunit C2)

Gene list: GO Biological Process 2018
